GO0019233 sensory perception of pain
Homo sapiens, miEAA, miRWalk GO mature

microRNAs (40):
hsa-miR-195-5p, hsa-miR-802, hsa-miR-331-3p, hsa-miR-206, hsa-miR-192-5p, hsa-mir-186, hsa-miR-320a-3p, hsa-miR-122-5p, hsa-miR-320b, hsa-miR-92a-3p, hsa-miR-212-3p, hsa-miR-26b-5p, hsa-miR-199a-5p, hsa-miR-9-5p, hsa-miR-224-5p, hsa-miR-186-5p, hsa-let-7a-5p, hsa-miR-130a-3p, hsa-miR-150-5p, hsa-miR-203a-3p, hsa-miR-125b-5p, hsa-miR-196a-5p, hsa-miR-1-3p, hsa-miR-200c-3p, hsa-miR-335-5p,
hsa-miR-423-3p, hsa-miR-483-5p, hsa-miR-96-5p, hsa-miR-215-5p, hsa-miR-1260b, hsa-miR-196b-5p, hsa-miR-27b-3p, hsa-miR-302a-3p, hsa-miR-19a-3p, hsa-miR-34a-5p, hsa-miR-425-3p, hsa-miR-148b-3p, hsa-miR-199a-3p, hsa-miR-155-5p, hsa-miR-124-3p
